# autosomal recessive progressive external ophthalmoplegia with mitochondrial DNA deletions 6

Organism: Caenorhabditis elegans
Source: Alliance of Genome Resources disease annotations
Evidence codes: IEA electronic annotation

A chronic progressive external ophthalmoplegia characterized by ptosis and ophthalmoplegia as well as other clinical manifestations and multiple mtDNA deletions in muscle that has material basis in homozygous mutation in the RRM1 gene on chromosome 11p15.

Associated genes (1):
- rnr-1 (Ribonucleoside-diphosphate reductase large subunit): implicated via orthology, IEA based on RRM1 (Hsa)

Identifier: DOID:0070759
Synonyms: PEOB6; RRM1-related disorder
Parent terms: is a Progressive External Ophthalmoplegia with Mitochondrial DNA Deletions, Autosomal Recessive
